# EOL1

Organism: Homo sapiens
Source: Harmonizome dataset CCLE Cell Line Gene Mutation Profiles
Set type: cell line
Association: gene-cell line associations by mutation of gene in cell line
Measurement: gene mutation by hybrid capture sequencing

Human eosinophilic leukaemia cell line. (BRENDA Tissue and Enzyme Source Ontology, BTO_0002405)

Genes (85):
ALPK1, CARD10, FLI1, RPS6KL1, CACNB2, EP300, PCDH15, ERCC4, EIF2AK4, MAML3, TMEM123, KLK7, SHC1, ADAM28, STAR, ILK, PPP3R1, PHF3, NLRP3, ASPH, PTPRD, MSH3, MAP2K6, EPHB6, GUCY2D,
PIK3CB, STK25, ALPK2, CHD1, CDK17, CEP43, FGFR3, SORL1, NR1H2, NFIA, PAX5, ITPR2, ATP8B1, CXCL12, ACACA, CARD14, PAX3, PHKG1, ERLIN2, CTNNA2, MIEN1, BCR, CLTCL1, NUP214, FANCE,
PLK2, MAP3K14, PIK3C2G, HNF1A, PRG4, NPAT, BUB1, NCOA1, TTN, ADAM17, SRMS, GRIA3, TRIM33, AKAP12, PDE4DIP, VRK3, TTBK1, NUP98, GUCY2C, CNTN1, XPO4, ITK, SEPTIN9, NCAM1, MAPKAPK3,
RECQL4, VEGFC, EPS15, ERBB4, PRKDC, LRP1B, NEK3, TLK1, CCND3, MAP3K1
